GO term: RISC complex binding
Species: Gallus gallus
Database: Gene Ontology annotations
Description: Binding to a RISC complex.
Identifier: GO:1905172
Synonyms: RNA-induced silencing complex binding
Parent terms: is a ribonucleoprotein complex binding
Aspect: molecular function
Evidence codes: IEA electronic annotation

Genes annotated directly (2):
- CSDE1 (cold shock domain containing E1): enables, IEA
- XPO5 (exportin 5): enables, IEA
